PMC12867126-NIHMS2139346-supplement-Supplementary_Table_S1.pdf-5-SOX17_SOX17
Homo sapiens, Harmonizome dataset Rummagene Transcription Factor Associations 2026

Study: PMC12867126
Set type: transcription factor
Association: gene-transcription factor associations from automated text-mining of biomedical literature
Measurement: association by text-mining

Genes (41):
- RASD1 (ras related dexamethasone induced 1)
- FBLN1 (fibulin 1)
- GFRA2 (GDNF family receptor alpha 2)
- PLD4 (phospholipase D family member 4)
- DACT3 (dishevelled binding antagonist of beta catenin 3)
- TLL1 (tolloid like 1)
- GJA4 (gap junction protein alpha 4)
- MAP2 (microtubule associated protein 2)
- CYS1 (cystin 1)
- ADAMTS8 (ADAM metallopeptidase with thrombospondin type 1 motif 8)
- JAM2 (junctional adhesion molecule 2)
- GADD45B (growth arrest and DNA damage inducible beta)
- SEMA5B (semaphorin 5B)
- SCARF1 (scavenger receptor class F member 1)
- PODN (podocan)
- PPP1R3C (protein phosphatase 1 regulatory subunit 3C)
- ADGRD1 (adhesion G protein-coupled receptor D1)
- LPL (lipoprotein lipase)
- PEG3 (paternally expressed 3)
- NEGR1 (neuronal growth regulator 1)
- NPR1 (natriuretic peptide receptor 1)
- ADCY2 (adenylate cyclase 2)
- GHR (growth hormone receptor)
- NUDT11 (nudix hydrolase 11)
- USHBP1 (USH1 protein network component harmonin binding protein 1)
- KANK3 (KN motif and ankyrin repeat domains 3)
- AR (androgen receptor)
- CD1C (CD1c molecule)
- PDE1B (phosphodiesterase 1B)
- CSRNP3 (cysteine and serine rich nuclear protein 3)
- ADAMTSL1 (ADAMTS like 1)
- CLEC3B (C-type lectin domain family 3 member B)
- FAM107A (family with sequence similarity 107 member A)
- CH25H (cholesterol 25-hydroxylase)
- MPZ (myelin protein zero)
- PIEZO2 (piezo type mechanosensitive ion channel component 2)
- ADAM33 (ADAM metallopeptidase domain 33)
- ZNF418 (zinc finger protein 418)
- LIFR (LIF receptor subunit alpha)
- CACNA1H (calcium voltage-gated channel subunit alpha1 H)
- NAP1L3 (nucleosome assembly protein 1 like 3)
